signal transduction involved in cell cycle checkpoint
Homo sapiens, miEAA, miRPathDB GO Biological process mature

microRNAs (56):
- hsa-let-7b-5p
- hsa-miR-106a-5p
- hsa-miR-106b-5p
- hsa-miR-1207-5p
- hsa-miR-125a-5p
- hsa-miR-125b-5p
- hsa-miR-130b-3p
- hsa-miR-148a-3p
- hsa-miR-152-3p
- hsa-miR-15a-5p
- hsa-miR-182-5p
- hsa-miR-185-5p
- hsa-miR-193b-3p
- hsa-miR-19a-3p
- hsa-miR-200b-3p
- hsa-miR-200c-3p
- hsa-miR-203a-5p
- hsa-miR-20a-5p
- hsa-miR-20b-5p
- hsa-miR-212-3p
- hsa-miR-223-3p
- hsa-miR-24-3p
- hsa-miR-25-3p
- hsa-miR-26a-5p
- hsa-miR-30a-5p
- hsa-miR-32-5p
- hsa-miR-328-5p
- hsa-miR-34a-5p
- hsa-miR-34c-5p
- hsa-miR-3616-3p
- hsa-miR-363-3p
- hsa-miR-3659
- hsa-miR-367-3p
- hsa-miR-376c-3p
- hsa-miR-410-3p
- hsa-miR-429
- hsa-miR-4428
- hsa-miR-4447
- hsa-miR-4472
- hsa-miR-449a
- hsa-miR-4531
- hsa-miR-4763-3p
- hsa-miR-5003-5p
- hsa-miR-505-5p
- hsa-miR-572
- hsa-miR-574-3p
- hsa-miR-596
- hsa-miR-6074
- hsa-miR-663a
- hsa-miR-6740-5p
- hsa-miR-6755-5p
- hsa-miR-6805-5p
- hsa-miR-6885-5p
- hsa-miR-92a-3p
- hsa-miR-92b-3p
- hsa-miR-935
